Phenotype: Abnormal odontoid tissue morphology
Species: Homo sapiens
Database: Human Phenotype Ontology gene annotations
Description: An abnormality of an odontoid tissue.
Identifier: HP:3000050
Synonyms: Abnormality of hard tissues of teeth; Abnormality of odontoid tissue; Abnormality of tooth hard tissue
Parent terms: is a Abnormality of the skeletal system; is a Abnormality of connective tissue
Child terms with annotated genes: Abnormal dental enamel morphology (218); Dentinogenesis imperfecta (14); Abnormal cementum morphology (1)

Genes with this phenotype in their diseases (2):
- GLB1 (galactosidase beta 1): GM1 gangliosidosis type 1 (ORPHA:79255, occasional)
- AXIN2 (axin 2): AXIN2-related polyposis (ORPHA:401911)

Further genes annotated to more specific terms (227):
AARS1, AIRE, AKT1, ALDH3A2, AMBN, AMELX, AMTN, ANAPC1, APC, ARVCF, ATR, ATRIP, B3GALT6, BAZ1B, BUD23, C1R, C1S, CARS1, CCDC8, CENPE, CEP152, CEP295, CEP63, CHD3, CLDN1,
CLDN16, CLDN19, CLEC7A, CLIP2, CNNM4, COG6, COL17A1, COL1A1, COL1A2, COL7A1, COMT, COX7B, CPAP, CREBBP, CRTAP, CTBP1, CTSK, CUL7, CYP27B1, CYP2R1, DBR1, DDX59, DHCR7, DIAPH1, DLX3,
DNA2, DNAJC21, DNAJC30, DSPP, EDA, EDARADD, EIF4H, ELMO2, ELN, ENAM, EP300, ERCC1, ERCC2, ERCC3, ERCC4, ERCC6, ERCC8, FAM20A, FAM20C, FBXO28, FERMT1, FGF10, FGF3, FGFR1, FGFR2,
FGFR3, FKBP10, FKBP6, FLNB, FOSL2, GALNS, GALNT3, GJA1, GNAS, GNB2, GP1BB, GPR68, GREM2, GRHL2, GTF2E2, GTF2H5, GTF2I, GTF2IRD1, GTF2IRD2, HCCS, HIRA, HLA-DQA1, HLA-DQB1, HRAS, IFNG,
IFT122, IFT43, IFT52, IL17F, IL17RA, IL17RC, IRF6, IRX5, ITGA6, ITGB4, ITGB6, JMJD1C, KCNJ2, KLK4, KRT14, KRT5, LAMA3, LAMB3, LAMC2, LIMK1, LMX1B, LONP1, LRP4, LRP6, LTBP3,
MBTPS2, METTL27, MIA3, MMP1, MMP20, MPLKIP, MSX1, MYH3, NCF1, NDUFB11, NECTIN1, NECTIN4, NF1, NIN, NSD1, NSMCE2, NUP133, NUP85, OBSL1, OCRL, ODAPH, OFD1, ORAI1, P4HB, PAK2,
PAX9, PCNT, PDE4D, PEX1, PEX6, PGAP1, PHEX, PIK3C2A, PIK3R1, PLEC, PLK4, POLD3, POLR1B, POLR1C, POLR1D, PORCN, PPIB, PTBP1, PTDSS1, RAD21, RBBP8, RECQL4, RELT, RFC2, RHOA,
RNF113A, RNU12, ROGDI, RREB1, RUNX2, SACK1H, SATB1, SCUBE3, SEC24C, SEC24D, SERPINH1, SLC10A7, SLC13A5, SLC24A4, SLC29A3, SLC35A2, SMARCA2, SMARCD2, SMOC2, SP6, STAT3, STIM1, STX16, STX1A, SUMO1,
TARS1, TBCE, TBL2, TBX1, TCIRG1, TCOF1, TGFA, TMEM165, TMEM270, TNFRSF11A, TP63, TRAF3IP2, TRAIP, TRIM37, TRIP11, TSC1, TSC2, TTC7A, UFD1, VDR, VPS37D, WDR19, WDR35, WDR72, WNT10A,
WNT10B, ZNF469
